Organism: Homo sapiens
Source: miEAA, NPInter mature

microRNAs (221):
hsa-miR-217-5p, hsa-miR-9-3p, hsa-miR-26a-2-3p, hsa-miR-633, hsa-miR-922, hsa-miR-188-3p, hsa-miR-186-3p, hsa-miR-202-3p, hsa-miR-29b-2-5p, hsa-miR-589-3p, hsa-miR-1276, hsa-miR-1243, hsa-miR-122-3p, hsa-miR-1205, hsa-miR-629-3p, hsa-miR-1279, hsa-miR-493-3p, hsa-miR-657, hsa-miR-548c-3p, hsa-miR-2053, hsa-miR-548j-5p, hsa-miR-646, hsa-miR-516b-3p, hsa-miR-509-3-5p, hsa-miR-496,
hsa-miR-653-5p, hsa-miR-30a-3p, hsa-miR-548k, hsa-miR-630, hsa-miR-612, hsa-miR-3143, hsa-miR-1200, hsa-miR-3130-3p, hsa-miR-559, hsa-miR-877-3p, hsa-miR-26a-1-3p, hsa-miR-616-3p, hsa-miR-4272, hsa-miR-578, hsa-miR-6884-5p, hsa-miR-378c, hsa-miR-302c-3p, hsa-miR-147a, hsa-miR-876-3p, hsa-miR-539-5p, hsa-miR-145-3p, hsa-miR-4274, hsa-miR-498-5p, hsa-miR-431-3p, hsa-miR-522-3p,
hsa-miR-4268, hsa-miR-4325, hsa-miR-330-3p, hsa-miR-888-3p, hsa-miR-3201, hsa-miR-27b-3p, hsa-miR-656-3p, hsa-miR-4324, hsa-miR-4276, hsa-miR-320a-3p, hsa-miR-449b-3p, hsa-miR-4303, hsa-miR-17-3p, hsa-miR-4429, hsa-miR-548i, hsa-miR-490-3p, hsa-miR-320b, hsa-miR-944, hsa-miR-586, hsa-miR-302d-3p, hsa-miR-4263, hsa-miR-378a-3p, hsa-miR-373-3p, hsa-miR-135b-3p, hsa-miR-548t-5p,
hsa-miR-141-3p, hsa-miR-382-3p, hsa-miR-548d-3p, hsa-miR-3144-3p, hsa-miR-320e, hsa-miR-621, hsa-miR-520a-3p, hsa-miR-3167, hsa-miR-488-3p, hsa-miR-95-3p, hsa-miR-548g-3p, hsa-miR-761, hsa-miR-1246, hsa-miR-29a-3p, hsa-miR-649, hsa-miR-98-5p, hsa-miR-890, hsa-miR-590-3p, hsa-miR-527, hsa-miR-29b-1-5p, hsa-miR-506-3p, hsa-miR-548x-3p, hsa-miR-34b-3p, hsa-miR-30b-3p, hsa-miR-2054,
hsa-miR-15a-3p, hsa-miR-4255, hsa-miR-548n, hsa-miR-485-3p, hsa-miR-30c-1-3p, hsa-miR-452-3p, hsa-miR-106b-3p, hsa-miR-3183, hsa-miR-302f, hsa-miR-643, hsa-miR-505-3p, hsa-miR-875-3p, hsa-miR-18a-3p, hsa-miR-494-3p, hsa-miR-518a-3p, hsa-miR-374b-3p, hsa-miR-1299, hsa-miR-216b-5p, hsa-miR-548e-3p, hsa-miR-376a-5p, hsa-miR-567, hsa-miR-1301-3p, hsa-miR-449c-3p, hsa-miR-302a-3p, hsa-miR-576-3p,
hsa-miR-514b-3p, hsa-miR-384, hsa-miR-181a-2-3p, hsa-miR-548l, hsa-miR-4266, hsa-miR-596, hsa-miR-190a-5p, hsa-miR-4299, hsa-miR-30e-3p, hsa-miR-92a-1-5p, hsa-miR-146a-3p, hsa-miR-1976, hsa-miR-569, hsa-miR-548a-5p, hsa-miR-1290, hsa-miR-513a-3p, hsa-miR-2278, hsa-miR-320d, hsa-miR-513b-5p, hsa-miR-1238-3p, hsa-miR-155-3p, hsa-miR-552-3p, hsa-miR-125b-2-3p, hsa-miR-1251-5p, hsa-miR-544b,
hsa-miR-4279, hsa-miR-516a-3p, hsa-miR-218-1-3p, hsa-miR-216a-3p, hsa-miR-548f-3p, hsa-miR-28-3p, hsa-miR-139-3p, hsa-miR-4261, hsa-miR-337-3p, hsa-miR-142-3p, hsa-miR-1184, hsa-miR-4251, hsa-miR-137-3p, hsa-miR-30d-3p, hsa-miR-127-3p, hsa-miR-138-2-3p, hsa-miR-2117, hsa-miR-3197, hsa-miR-3148, hsa-miR-615-3p, hsa-miR-3182, hsa-miR-103a-2-5p, hsa-miR-191-3p, hsa-miR-548a-3p, hsa-miR-4328,
hsa-miR-1236-3p, hsa-miR-135a-5p, hsa-miR-500a-3p, hsa-miR-224-3p, hsa-miR-205-3p, hsa-miR-659-3p, hsa-miR-548b-3p, hsa-miR-4297, hsa-miR-545-3p, hsa-miR-3126-3p, hsa-miR-574-3p, hsa-miR-146b-3p, hsa-miR-124-3p, hsa-miR-609, hsa-miR-1294, hsa-miR-548w, hsa-miR-548h-5p, hsa-miR-3134, hsa-miR-3169, hsa-miR-302b-3p, hsa-miR-607, hsa-miR-16-1-3p, hsa-miR-628-3p, hsa-miR-422a, hsa-miR-1261,
hsa-miR-298, hsa-miR-3199, hsa-miR-148a-3p, hsa-miR-3133, hsa-miR-409-3p, hsa-miR-21-3p, hsa-miR-432-3p, hsa-miR-525-3p, hsa-miR-635, hsa-miR-1281, hsa-miR-320c, hsa-miR-323b-3p, hsa-miR-1288-3p, hsa-miR-651-5p, hsa-miR-190b-5p, hsa-miR-214-3p, hsa-miR-648, hsa-miR-1827, hsa-miR-509-3p, hsa-miR-4307, hsa-miR-708-3p

microRNA set: VIM
